Relations of Homo sapiens LMAN2 in MSigDB transcription factor motif sets, through Pathway Commons

LMAN2 has its expression controlled by ELK1; GABPA; GABPB2; HNF4A; MAF; PAX2; SP1.